CCL21 (Homo sapiens): relations recorded in curated interaction databases

CCL21 interacts with ACKR2 (HPRD) [PMID 10706668]; ACKR4 (BIND/DIP/BioGRID/HPRD) [PMID 10706668]; C3orf52 (IntAct/BioGRID) [PMID 32296183]; CCL13 (IntAct/BioGRID) [PMID 28381538]; CCL17 (IntAct/BioGRID) [PMID 28381538]; CCL23 (IntAct/BioGRID) [PMID 28381538]; CCL24 (IntAct/BioGRID) [PMID 28381538]; CCL26 (IntAct/BioGRID) [PMID 28381538]; CCL28 (IntAct/BioGRID) [PMID 28381538]; CCL5 (IntAct/BioGRID) [PMID 28381538]; CCR7 (IntAct/DIP/HPRD) [PMID 9507024, 10488147, 21172016]; CLTCL1 (IntAct/BioGRID) [PMID 28514442, 33961781]; CTSD (HPRD) [PMID 12651610]; CXCL10 (IntAct/BioGRID) [PMID 28381538]; CXCL11 (IntAct/BioGRID) [PMID 28381538]; CXCL12 (IntAct/BioGRID) [PMID 28381538]; CXCL13 (HPRD) [PMID 15546958]; CXCL14 (IntAct/BioGRID) [PMID 28381538]; CXCL17 (IntAct/BioGRID) [PMID 28381538]; CXCL2 (IntAct/BioGRID) [PMID 28381538]; CXCL9 (IntAct/BioGRID) [PMID 28381538]; GOT2 (IntAct/BioGRID) [PMID 21900206]; HBZ (BioGRID) [PMID 33961781]; HNRNPA2B1 (IntAct/BioGRID) [PMID 30021884]; IGFBP7 (BIND/HPRD) [PMID 12847218].
CCL21 interacts with JPH3 (IntAct) [PMID 32814053]; KLHL22 (IntAct/BioGRID) [PMID 28514442]; KLHL26 (IntAct/BioGRID) [PMID 28514442, 33961781]; LRRK1 (IntAct/BioGRID) [PMID 24947832, 29513927]; LRRK2 (IntAct) [PMID 24947832]; OTP (IntAct/BioGRID) [PMID 32296183]; PF4 (IntAct/BioGRID) [PMID 28381538]; PF4V1 (IntAct/BioGRID) [PMID 28381538]; PPBP (IntAct/BioGRID) [PMID 28381538]; PYCARD (BioGRID) [PMID 33961781]; SMARCB1 (IntAct/BioGRID) [PMID 30021884]; TMEM107 (IntAct/BioGRID) [PMID 32296183]; TRIP6 (IntAct/BioGRID) [PMID 28514442, 33961781]; UBQLN4 (IntAct/BioGRID/HPRD) [PMID 16713569]; VCAN (BioGRID/HPRD) [PMID 11083865]; XCL1 (IntAct/BioGRID) [PMID 28381538]; XCL2 (IntAct/BioGRID) [PMID 28381538].